# RNA catabolic process (GO:0006401)

Organism: Mus musculus
Source: miEAA, GO Annotations indirect mature

microRNAs (36):
- mmu-miR-340-5p
- mmu-miR-343
- mmu-miR-3473d
- mmu-miR-3065-5p
- mmu-miR-290a-5p
- mmu-miR-509-5p
- mmu-miR-5135
- mmu-miR-541-5p
- mmu-miR-717
- mmu-miR-9-5p
- mmu-miR-1195
- mmu-miR-3074-1-3p
- mmu-miR-292a-5p
- mmu-miR-709
- mmu-miR-362-3p
- mmu-miR-804
- mmu-miR-3089-5p
- mmu-miR-451a
- mmu-miR-759
- mmu-miR-3097-3p
- mmu-miR-211-5p
- mmu-miR-187-3p
- mmu-miR-706
- mmu-miR-10a-5p
- mmu-miR-339-5p
- mmu-miR-380-3p
- mmu-miR-297a-5p
- mmu-miR-3082-5p
- mmu-miR-546
- mmu-miR-329-3p
- mmu-miR-298-5p
- mmu-miR-10b-5p
- mmu-miR-204-5p
- mmu-miR-139-5p
- mmu-miR-674-5p
- mmu-miR-665-3p
